Organism: Mus musculus
Source: Gene Ontology annotations
Aspect: biological process
Evidence codes: IDA direct assay; IMP mutant phenotype

Genes annotated directly (2):
- Idh1 (isocitrate dehydrogenase 1 (NADP+), soluble): acts upstream of or within, IMP (regulates phospholipid biosynthetic process) PMID:25218477
- Scp2 (sterol carrier protein 2, liver): involved in, IDA PMID:11003606

Further genes annotated to more specific terms (22):
Abca2, Acsl3, Adgrf5, Bscl2, Capn2, Chp1, Dgkh, Erbb4, Fabp3, Htr2a, Htr2b, Htr2c, Lpcat1, Lpin1, Nr1h4, Pcx, Pdgfa, Pdgfb, Pitpnm1, Pitpnm2, Plch2, Rab38

GO term: regulation of phospholipid biosynthetic process
Any process that modulates the frequency, rate or extent of the chemical reactions and pathways resulting in the formation of phospholipids.
Identifier: GO:0071071
Synonyms: regulation of phospholipid anabolism; regulation of phospholipid biosynthesis; regulation of phospholipid formation; regulation of phospholipid synthesis
Parent terms: is a regulation of lipid biosynthetic process; is a regulation of phospholipid metabolic process
Regulates: regulates phospholipid biosynthetic process
Child terms with annotated genes: regulation of phosphatidylinositol biosynthetic process (5); negative regulation of phospholipid biosynthetic process (5); positive regulation of phospholipid biosynthetic process (16); regulation of 1-phosphatidyl-1D-myo-inositol 4,5-bisphosphate biosynthetic process (4); regulation of phosphatidic acid biosynthetic process (3); regulation of phosphatidylcholine biosynthetic process (5)
